telomere biology disorder
Homo sapiens, Rat Genome Database disease ontology annotations

A genetic disease that is characterized by telomeres that are longer or shorter than usual.

Identifier: DOID:0061213
Synonyms: telomeropathies; telomeropathy
Parent terms: is a genetic disease
Evidence codes: IAGP association of genotype and phenotype

Genes annotated directly (1):
- POLA2 (DNA polymerase alpha 2, accessory subunit): IAGP from ClinVar PMID:25741868
